Organism: Homo sapiens
Source: Harmonizome dataset DISEASES Text-mining Gene-Disease Association Evidence Scores
Set type: disease
Association: gene-disease associations from automated text-mining of biomedical literature
Measurement: association by text-mining

Genes (1644):
INS, PTH, POMC, TG, GCG, TRH, TSHR, TPO, IGF1, SST, SHBG, CRH, GNRH1, ALPP, ALPG, ALPL, PRL, PRSS1, AVP, CASR, SPINK1, LEP, SERPINA7, CCK, AR,
GHRH, DPP4, INSR, CALCA, REN, MEN1, BGLAP, PPY, CELA1, PRSS3, CELA3B, ALB, ABCC8, THRB, SULT2A1, TSHB, LPL, GAST, ANOS1, CRP, KCNJ11, PNLIP, REG3A, VDR, IGFBP3,
GIP, PROP1, TXNRD2, CDC73, NR3C1, TNF, IL6, CYP11B2, RET, FGF23, HSD3B1, GHRL, IGFBP1, CTLA4, HESX1, GH1, SLC26A4, SLC5A8, GCK, TMPRSS15, PLA2G1B, G6PC1, MPO, CYP21A2, AIRE,
PROKR2, CFTR, IGF2, IRS1, CD4, SRY, GLUD1, CTRC, NPY, DIO2, IL1B, ACE, DNAH8, HLA-DRB1, CYP11B1, APOB, GLP1R, PTHLH, SERPINA6, REG1A, SOD2, CTSB, NR3C2, PPARG, POU1F1,
LHX3, ICAM1, PAX8, SOX3, PROK2, GNAS, AMH, FGFR1, LHX4, THRA, LEPR, PYGL, SEM1, TTR, PYGM, GNRHR, GOT2, GPX1, PYGB, HK1, KISS1R, PRKAR1A, HSD11B1, HADHA, GPX4,
GPX5, AKT1, DUOX2, FOXE1, MGAM, IAPP, SLC2A2, GOT1, SLC5A5, DUOXA2, LHCGR, PTPN22, CCKAR, HADH, CAT, SERPINE1, HLA-C, ASRGL1, THRSP, KNTC1, RETN, GAD2, SMUG1, NPPA, NR0B1,
CHGA, HBA2, HRAS, TGFB1, FSHR, FTL, FTH1, KL, KRAS, ACP3, IL10, NPS, GGT1, SLC5A7, F2, HBA1, NKX2-1, GLS2, SRD5A2, NRAS, MGP, CYP27B1, FOS, CD79A, TF,
SBDS, IRS2, GHR, CPB1, AQP2, SLC2A1, DIO1, COG2, HMGCL, MC4R, HSD11B2, GAL, ACADVL, PPARA, CHD7, GCM2, KNG1, SLC16A2, MC2R, IGFBP2, HSD17B1P1, HLA-A, APOC2, IYD, DECR1,
UCP2, GIPR, VWF, F3, LTF, AGL, PIK3C2A, PC, FGF8, KLK3, TP53, TNFRSF11B, NUDT10, CPA6, IFNA1, PDE11A, SREBF1, VIP, SERPINC1, PLG, TAC1, STAR, APOA1, GPIHBP1, TBCE,
AVPR2, CLPS, ADCY2, NSMF, GCGR, GRP, UCP1, FASN, FASLG, GATA3, FBP1, G6PD, IL2, LGALS3, RNASEH2A, DIO3, CCL2, FN1, IGF1R, EMP1, PDE8B, HSD17B3, DLL1, SLC37A4, KCNJ5,
ELANE, KCNJ12, EDN1, AGRP, NR5A1, TRHR, ESR1, PFKM, IGSF1, F8, PCNA, INSL3, F2RL1, AGT, CBLIF, FFAR1, IL2RA, PTPRD, B2M, CD40, HSD3B2, MTOR, SSTR5, WT1, SLC16A1,
TACR3, STAT3, PER1, PTPN12, CPT1A, SSTR2, PER2, FOXP3, TAC3, NPTX2, DUOX1, GC, NOS3, LPA, MUL1, VMP1, JUN, FGF1, PKM, CORT, LMF1, CXCL10, CCND1, HLA-DQA1, CPA1,
LIPE, GHSR, PDE5A, GK, GHRHR, NRGN, FOXO1, CS, CASP3, CSH2, DBH, SLC25A20, ATP12A, WFS1, ATP4A, CYP17A1, IL1A, TLR4, SYP, TBX1, HAND2, PTPN11, ARMC5, GUSB, FCRL3,
CXCL8, PKLR, SELE, MDH2, FGF21, REG1B, CSH1, CEL, CA2, SLC5A2, GYS2, HNF4A, AMY2A, TH, UCP3, MC3R, MDH1, TACR1, APOE, MLN, CASQ1, RNASE2CP, PPIG, EDNRA, SLC16A7,
IL18, GGT2P, TPST2, KLKB1, AFP, CALM3, CALM2, SELP, PYY, AVPR1B, CYP2C9, CALM1, SLC12A3, HCRT, CA1, COL1A2, NGF, BCHE, MLX, APOA5, STXBP3, STS, PTPN3, VCAM1, ZFY,
BAX, CREB1, SOCS3, ENO2, FLNB, CSN1S1, ALMS1, DNTT, CYP2B6, PLAT, FBN2, NTS, HSD17B6, PCLAF, DUOXA1, CD34, CPT2, SSTR1, SERPINA1, CD68, NAMPT, PTPN1, UBR1, CYP2E1, TRIM37,
SELENOS, ADRB3, GNA11, PLN, CASQ2, HS6ST1, F7, PCSK1, H6PD, PRKACA, HSPA4, CELA3A, GSR, CYP3A4, VEGFA, SDF4, HNF1A, GPR83, RPAP2, SERINC5, MMP9, KISS1, GCKR, MYH6, ACADS,
HPR, GLIS3, ITGAM, BHLHA15, ACLY, SOST, ADH1B, ITGA2, CLCNKB, TRPV5, PTGS2, LPO, SOX9, INHA, ACTG1, HK2, BDNF, HP, CRHR1, CTSH, ACHE, CYP19A1, HLA-B, AHSG, CYP7A1,
TRPV1, PRG4, PCK2, PTF1A, CP, CDKN1B, CTSS, TGM4, EGR1, NDUFA5, S100G, FGF2, GAPDH, GNA15, FGD1, NFKBIA, NT5E, ADH4, KCNJ8, PRTN3, SLC12A1, IHH, IL1RN, LDLR, RBP4,
OXT, ALDH2, PCK1, ADIPOR1, CD19, HFE, ALDOB, ACTB, CFD, DCAF17, POR, KRT19, TRHDE, PCSK2, SCG5, HRH2, IFNA2, NUPR1, HMGB1, MMP2, ADCYAP1, PIDD1, PDX1, MB, GSTA1,
LIPC, LMNA, ETFDH, LRRC4C, LYZ, CDKN2A, KCNJ1, XBP1, PNMT, NLRP5, TIMP1, GP2, PGR, APOA2, CD40LG, APOC3, GLB1, SLC22A5, LCT, LGALS1, CRHBP, PRKCA, DYNLT1, ENO1, IL4,
PPT1, GSTA3, FDX1, SHH, GSTA2, LRP2, SHOX, GSTA4, SCD, ACADM, PTH1R, MPI, CD5, PTEN, SLCO1C1, HLA-DPB1, SGK1, GPR174, BRCA2, FOXM1, PTER, SOX2, CRHR2, GATM, ATP2A2,
PRSS21, STARD6, NCAM1, PROS1, MICA, COASY, CISD2, IGFBP5, CDKN1C, AKT2, EIF2AK3, CPB2, CTR9, KRTAP9-3, HLA-DRB4, CXCL9, F9, SELL, VAMP8, MLYCD, OTX2, CETP, PPARGC1A, KCNE3, PLA2G2A,
NOTCH1, MPIG6B, PICALM, CCN2, TBX19, CARTPT, GART, GPR119, CLDN2, LAD1, NPSR1, TPMT, ADA, IGFBP4, SCGB3A2, LCK, MIF, ATP2A1, BBS1, RPS6KB1, JAK2, XPO4, ESR2, PTCH1, CD36,
CBS, OTUD4, MYBPC1, CEACAM1, DPP9, ME2, KLK1, CHRFAM7A, PGK1, SIM1, AMHR2, CYP11A1, SPTA1, GLI2, FLNA, FABP4, CTRB1, STX4, TNFSF11, RNF216, MKI67, MUC1, OTUD4P1, HLA-DQB3, SPP1,
TAP1, SELENOI, POLG, PON1, APEH, TES, ADRB2, ME1, ALLC, CCL13, SLC29A3, ODC1, PRDX5, ERBB2, ELOVL6, LEO1, ZDHHC23, DPP8, AMD1, ADIPOR2, ABHD16A, NCOR1, IDE, CA3, DMXL2,
F5, MTHFR, HSPD1, NOS2, KCNA5, PER3, CXCL11, HTR1A, HLA-DMA, DDC, CD59, FLAD1, CCL3, HMOX1, OXCT1, LTA, MUC4, CKAP2, MUC5B, ATIC, SERPINA12, CTDP1, ATP11C, NHLH2, SCARB1,
GLS, FBXL20, MCM8, CTRB2, CHAT, TPH1, SLC43A2, MIR217, MTTP, SERPINF2, HLA-DQA2, CA4, RAB3D, TEAD2, MIB2, HMGA2, TNFRSF1B, DHH, IFIH1, AP2S1, SRD5A1, TFRC, NDN, CALB1, HMX1,
NF1, EGFR, AGPAT2, CXCL2, CXCR3, GPR142, DICER1, GSK3B, DGCR2, IFNA21, KHDRBS3, MAPK8, MNX1, OCLN, ACAT2, KCNK9, SLC27A1, CLEC16A, NEUROD1, PHKG2, CARD17P, CLTC, OR4F29, UBOX5, SPCS2,
IFNB1, PHKB, H2AC20, H2AC18, H2AC19, S100P, GCDH, LHB, CYB5A, SLC26A2, FLRT3, CNTN5, FOXA2, TTC8, SLC25A13, TIMP2, GALT, CYP1A2, C5AR1, COL13A1, TBCA, PITX1, CTH, SCARB2, IFNA17,
TXN, FADS1, TRPV6, ME3, PRELID1, BBS4, KLF10, TBC1D8, TSPO, CARS1, PRRC2A, BBS12, ESAM, TJP1, HES5, APOD, CST3, BBS10, BSCL2, NKX2-5, SCN4A, B3GAT1, BMP4, RTN1, CDC42EP1,
CREM, ERP27, SYDE2, SPCS3, RASD2, PTAFR, ADM, FOXA3, BSND, KCNQ1, LCN2, CHRM3, CD69, TNFSF10, CTSD, CHKB, USP20, PMM2, STAP2, CDH1, HSPG2, MBP, GPX3, TCF7, NUCB2,
CXCL1, NR1H4, PHF6, AVPR1A, ELP1, ABCD1, RIPK1, SAV1, CRAT, STX8, CD86, PNLIPRP1, BDH1, CABIN1, CHD1L, TNFRSF1A, STAT1, IRF6, FOXP2, HLA-DRB3, THEM5, APPL1, ACBD3, PRKAR1B, NFKBIB,
HLA-E, PTPRC, HLA-DRB5, C3, TXNIP, PAAF1, EPHA5, LXN, C4A, VCX2, HACL2, HAL, IARS1, ADRA1D, CNR1, AIP, THBD, GJA1, CCKBR, BBS2, SMAD4, PDYN, HMGCR, SLC6A7, FGFR2,
MON1A, SLC35A2, MECOM, MPV17, PAX2, ZNF2, AQP3, FICD, DGUOK, MARCHF6, SLC2A4, WDR11, ADGRV1, CXCL14, SAA1, HLA-DQB1, EIF4EBP1, GPANK1, HAND1, MMP1, PHEX, SLC10A7, CPE, CAPZB, TUBA1A,
CCL4, FSHB, IDH2, ANGPT1, GAP43, CD44, ALYREF, ALPI, HIF1A, CACNA1S, PLA2G6, NCOA2, HPX, IGFBP6, SMAD3, SEMA3A, LAP3, SH2D1A, NOX1, CTNNB1, MMP11, CAMK2G, CALR, SKIC8, CCDC34,
SIX6, CSF2, PDK2, LIG3, RAB3GAP1, MMD, GFER, HJV, SPAG11A, SPATA7, SIRT1, TCF7L2, UGT1A7, PDGFB, HSP90B1, CDH3, EPO, ZNF764, TIGAR, ADH1A, NES, HHAT, RELA, AP1G1, MAPK3,
SPATA21, ALDOC, RNF115, LIN7A, FAM111A, TGM2, SLC5A4, TACR2, CYP2C8, STX16, CD80, CYGB, TNS1, VCX3A, MET, FURIN, CYTL1, TECTB, ITLN1, CLOCK, HSPA5, ARPC5L, TLR2, AQP12A, RNH1,
GPT, BCL2, ETFB, PITX2, ADAT2, FOXO6, GLUL, ZNF252P, ARRB1, WSB1, AOC3, PDE10A, GPT2, NNT, CD276, APOA4, ARPC5, PTH2, OGDH, CES1, TRPM6, BPI, AKT1S1, NMB, LDHA,
GLI1, ID1, ENPP2, B3GAT2, SPAG11B, F12, GGN, BBS7, ADGRL4, AMELY, ACAT1, BCL2L1, ACKR1, LIN9, PDCD1, MAPK14, MN1, MIR21, IL22, PHKA2, AQP1, B3GNT1, SRI, STUB1, DRD2,
OPRM1, LNP1, ABR, TDG, EFL1, ATP2B3, GSAP, CERS5, CACNA1D, HECA, SCNN1G, ADD1, WNK4, UFC1, UGT2B28, ATP1A4, HSPA1L, MXD3, PFKL, ZFAT, AMELX, CD226, DBR1, SSTR4, ZFX,
SNED1, RBAK, HAT1, NLRP1, AASS, WNK1, SCNN1B, ZNF226, CIITA, ADAM3A, KCNK3, SLC26A3, RTRAF, DBT, RSPO1, GPR39, PIP, OR6F1, CLEC2D, OSBPL9, LYPD1, TRAC, OAT, WEE2, CYS1,
CGNL1, IL12B, ATP1A1, IL17RD, VCX, DMRT2, SUMO4, FGF17, SORBS1, NLGN4X, XDH, XG, SNHG29, TSC22D3, NGDN, ZNF274, GNAI3, STT3A, SPRY4, TMOD3, NPFFR1, VCX3B, WNT7A, H2BC6, H2BC8,
H2BC10, MIER1, RXFP2, RNPC3, F10, RBM28, MRGPRX2, TNFRSF4, ARSL, TSPY3, TSPY10, HSD17B13, EBF2, GPHB5, LHPP, UACA, TSHZ1, NODAL, ZCCHC12, TSGA10, NAALADL1, PCP4, DNAJC17, FEZF1, USF2,
SALL1, TCHH, ITIH1, SFTA3, JSRP1, UNG, CYP2A6, LILRP1, STXBP5, ACSBG1, NELFCD, SLC30A10, SRL, B3GALT2, CLEC2A, CAPN10, SIX3, VILL, DENND1A, SETD2, STAMBP, ZNF165, GABRA6, FKBP1B, UMODL1,
DMRT1, TSPY1, SCRT1, KAT7, MAMLD1, GNA12, CRY1, SETD1A, DUSP6, IVD, SAT1, TREM1, LDHAL6B, FOXL2, MALT1, FST, CLASP2, GNL1, KCNJ2, AKTIP, BMP7, NLGN3, IL36B, ABI3, PRKAR2B,
FOXRED1, PLA2G10, PTH2R, HARS1, SLC16A10, CRY2, CFC1, DCT, HSD17B1, TOX, INE1, CKMT2, TRIM45, CDH17, GMFB, MAPK6, GPHRB, GPHRA, SGSM3, KCNE4, MINK1, GML, BACH2, LGALS3BP, THADA,
BSPRY, TXN2, NMRK2, TRPC6, HLA-DPB2, ATP1B4, FIGLA, AHCYL2, GHDC, SPAG7, LMOD2, PDCL3, PTPN4, TLN2, BBS5, ACP6, MC5R, ECEL1, HHEX, NACAD, ATL1, BBS9, PITPNA, SLC36A2, SP3,
DNPEP, KALRN, ARHGEF12, PROK1, ATP11B, KCNE5, IL21, CD58, PLGLA, RPS4Y1, RNASET2, OPN1MW2, ICAM3, IVL, RSBN1, BMP8A, ACOX1, LMOD1, TRPA1, FBN3, ENO3, ACAD9, STAT4, SKAP2, TEKT1,
ZNF157, SIAE, PIK3R2, ING1, SLC5A10, NFIC, ADAD1, FRS3, BIRC3, PHPT1, NFIX, ZIC3, GBP3, OPN1LW, AQP7, ITGB2, SPAG5, PRORP, MAP9, PSMC3IP, CD3G, KCND2, PLEKHG5, OPN1MW, SLC30A8,
PHTF1, GNAI2, SNRPN, CAPSL, AMY2B, MLXIPL, HDAC2, GRPEL1, KCNB1, UQCC3, CYREN, HAS2, PLTP, HIRA, HOXB2, TNFRSF18, PRKD1, FABP2, ALDOA, AQP4, SNX2, GOLGA8G, GOLGA8F, GOLGA8EP, HCN2,
LSM6, HOXA2, NPY5R, NIPA2, CRTAC1, TCN1, AUH, ACAA2, FNTA, PCDHA1, IGKV1D-42, IL16, PFKFB3, KCNE2, MCM7, SEL1L, ITIH2, LDHAL6A, HELQ, WHAMMP3, NFKB1, AAAS, PTPA, GPBAR1, LUM,
ALG6, JPT2, SNN, CDIPT, RRAGA, CKMT1A, ALX1, SLC25A17, ABCC9, SULT1A3, CPT1C, PPP1R3F, RALGAPA2, PVALB, SCNN1D, AQP6, P4HTM, CD3D, FKBP5, GFM1, ABCF1, LAIR2, HADHB, LRRN1, USP33,
TFR2, SUDS3, CKMT1B, PSME3, AHCYL1, SNTG2, LDHC, GFRA2, KLK8, MUC15, CTRL, HLX, WHAMM, GMPS, TCHP, LDHB, TRIO, SPARC, BMP15, SETDB1, TLE2, TREH, SSTR3, GJB2, GLIS1,
SMOC2, VPREB1, HYLS1, RELN, DLX5, TWNK, YIPF2, RCAN2, FTHL17, AKR1B1, SYT12, CKAP5, PCP2, TPST1, SYNE2, FDXR, ITIH3, SERP1, ATAD3C, NPAT, KCNJ14, TXNDC9, NR1D1, DLST, CLDN16,
KCNAB2, FCGR2C, SLC22A20P, CASK, CUL4B, KTI12, PARP1, FOXD3, ICAM2, CNP, GOT1L1, MVD, PGD, NR2F6, CKB, NKX2-6, ZNF711, CUTA, EMX1, NPAP1, LAMP2, PLPP1, SMPD1, SIRT6, PRKCZ,
GNPTAB, GBE1, GPHA2, YIPF7, GLDN, HAMP, POLG2, RHOD, RAB3GAP2, SOX10, ORC1, SLC40A1, ZIC2, ACAP3, B4GALT6, CCDC6, QPCTL, RGS12, CAMK4, RHPN2, HDC, NR6A1, RAB2A, ACYP1, C2,
TRPC3, ZNF410, TNFSF9, ZFPL1, CA10, SH3GL1, MEP1B, PDGFA, REXO1L1P, MIR222, LALBA, CELA2B, GIMAP5, GLIS2, CLCNKA, ACOT7, RER1, YPEL1, STK11, UBR2, FGF9, SFTPB, CYFIP1, CTNS, PLB1,
RXRB, PDIA2, TBCC, FCRLA, NTF3, EMX2, DMRTA1, NDP, RPL22, PRM1, MMP23B, NDUFAB1, RABIF, MCF2L, MYLK2, PSMA6, ZFPM2, MSX1, H1-10, ARID4B, BEST1, KCNJ10, ST3GAL1, IL1RAPL1, ARNT2,
SIX4, DDI1, SULT1A4, LBP, ARID5B, GAGE1, ETNPPL, GDF9, GSTM1, USP24, ROBO3, TBX4, COX4I2, ARAF, SHKBP1, MGARP, HCAR1, EARS2, PTPN21, RAD54B, TYRL, RPAIN, SNTG1, MSLN, USP26,
SERPING1, TAB2, NR5A2, MEP1A, FRK, NOC2L, JMY, SLC7A3, CPA2, L1CAM, CTSE, TAS1R1, EXOC7, GDF6, CSN2, INTS11, PRDM11, DCX, PLD4, GALK1, RAB33A, NOX3, MCHR1, RPRM, ACYP2,
IGFALS, XKR4, GPR26, UGT1A10, SNAP23, UGT1A8, SPPL2A, BTD, NSF, CYP20A1, MRPL13, UGT1A5, NSD2, ST13, OR3A1, ITM2A, NGRN, SYT1, NAT9, MEA1, EIF4EBP3, UBR3, GPD2, CMC4, GATA6,
KRT20, A1BG, SERPINA4, GSTT4, ARL6, SUCLG2, GSTT1, BICC1, LIM2, IRAK4, PAF1, PLA2G12B, PAOX, SET, FCRL5, PIAS3, PPP1R12A, MGLL, SLC39A5, PSMC3, CEP290, DAZL, PDZD2, PAK3, SNRPE,
WWTR1, IL1R1, VPS50, ALX4, CST1, SPART, SLC8B1, POLR3B, CHRNA9, MAP1A, ICA1, FBXO15, RTP2, UGT1A9, DERL3, HSPA1A, ORAI2, PRB2, ERP29, GGTLC2, NETO1, CD83, ORM1, ABCD2, CDK16,
USF1, GAPT, C1QTNF6, PIK3C3, GH2, DISP3, ST6GAL1, ABCE1, RABGGTA, BANK1, HOXA5, SLC25A4, STX3, VNN2, PRDM9, TBC1D4, PRDM16, FRRS1L, MCRIP2, NPBWR1, ANGPT2, PIWIL4, PGM3, EBF3, COPG1,
GGPS1, MBIP, FTO, SDHAF2, SCLY, KIFC3, BARHL1, PTN, CYP24A1, ANLN, CHST7, SDHD, UXT, BPGM, ANKH, PARN, BEAN1, BTNL2, KLF15

Set: endocrine system disease
A disease of anatomical entity that is located_in endocrine glands which secretes a type of hormone directly into the bloodstream to regulate the body. (Human Disease Ontology, DOID_28)
